Organism: Homo sapiens
Source: Enrichr library Rummagene signatures
Set type: gene sets mined from supplementary tables of open-access papers
Resource: https://rummagene.com/

Labelled down (792):
A1CF, AAK1, ABCA1, ABCB5, ABCC5, ABCD1, ABI2, ABO, ACSM5, ACTG1, ADAMTS15, ADAMTS9, ADARB2, ADCY10, ADGRL3, ADGRV1, ADORA1, ADORA2A, AFF1, AFG1L, AGAP1, AGBL4, AHI1, AIFM1, AIG1,
AK4, AK4P3, AK9, AKAP11, AKR1C1, AKR1C2, AKR1C3, AKR1C4, AKT2, ALDH1A3, ALG1, ALG1L2, ALG2, ALG3, AMMECR1L, ANKHD1, ANKHD1-EIF4EBP3, ANKRD13D, ANXA8, ANXA8L1, AP3B2, API5, ARHGAP11A, ARHGEF26, ARHGEF7,
ARID1A, ARIH2, ARMCX5-GPRASP2, ASB1, ASB6, ASH1L, ASIC3, ASTN2, ATAD2B, ATF4, ATG13, ATL2, ATP1A1, ATP1B3, ATP6AP1, ATP6V0E2, ATR, B4GALT6, BAALC, BABAM2, BANK1, BCAR3, BCOR, BDNF, BICRA,
BIRC6, BLTP2, BOLA3, BORCS8, BORCS8-MEF2B, BPHL, BRINP3, CACNA1G, CACNA2D4, CADM2, CAGE1, CALCOCO1, CAMTA1, CAMTA2, CAPN7, CARNMT1, CASK, CASTOR2, CASTOR3P, CASZ1, CC2D2B, CCDC106, CCDC107, CCDC154, CCDC167,
CCL15, CCL23, CCNB3, CCNJ, CCT5, CD2BP2, CD38, CD79A, CDC14B, CDC14C, CDC42BPA, CDC42EP3, CDC50A, CDH4, CDPF1, CDYL, CEBPZ, CEL, CELF1, CEP170, CERKL, CFAP100, CFAP44, CFAP47, CHFR,
CHST13, CIB2, CLCA4, CLSPN, CLYBL, CNN2, CNOT4, CNTROB, COL9A3, COMT, COPG2, COPS8, CPEB1, CPLX2, CPT2, CPVL, CRAT, CREBZF, CRNN, CTDSP2, CTIF, CTNNB1, CXCL9, CYB561A3, CYB5D1,
CYP1B1, CYP4V2, CYREN, CYTH2, DAW1, DCAF11, DCAF6, DCAF8, DCST1, DENND1A, DGAT2, DGKH, DHDDS, DHFR, DHFR2, DHRS13, DHRS4, DHRS4L1, DHRS4L2, DHX35, DLEU7, DLG1, DLGAP4, DMAC2, DMD,
DNAH8, DNAJC27, DOP1B, DPP4, DRC4, DSTN, DUSP6, DYNLL1, EBF1, ECE2, EFCAB3, EGR2, EHBP1, EIF1AX, EIF1AY, EIF4A2, EIF4E2, ELAVL2, ELL, ELOA, ENOX1, ENTHD1, ENTPD1, EPDR1, EPHB1,
ERBIN, ERC2, ERG, ERI3, ESAM, EXOC3L4, EZH2, F10, FAAP100, FABP6, FAM114A1, FAM149B1, FAM151B, FAM169A, FAM20A, FAM25A, FAM25C, FAM25G, FAM53B, FANK1, FBLN1, FBXL22, FBXO31, FBXW2, FEM1A,
FERD3L, FETUB, FEZ1, FGD5, FHIP1A, FIBCD1, FKBP1A, FKBP1C, FKBP8, FLOT2, FMNL1, FNDC3A, FRMD3, FSTL4, FSTL5, FUCA2, FUT1, FXYD2, GABRA3, GALNT9, GAS6, GBP5, GCLC, GCN1, GCSH,
GDF15, GLB1, GLB1L, GLI3, GLIS3, GLYCTK, GNAS, GPATCH2, GPC5, GPC6, GPR132, GPRASP2, GPRIN2, GRID1, GRIP1, GSTM3, GTSE1, H2AZ2, H2BC18, HAPLN4, HAPSTR1, HARBI1, HDAC7, HDAC9, HDHD5,
HIC1, HIPK1, HIRA, HLCS, HMG20B, HOXA1, HOXA11, HOXA7, HOXB13, HOXB3, HOXB5, HOXB6, HOXC4, HOXC6, HOXD10, HOXD13, HRG, HSD17B14, HSPA5, HTR2A, IDH1, IGF2BP3, IGLL1, IGLL5, IGSF1,
IGSF11, IL1R2, INO80D, INPP4B, IQCN, IQGAP2, IQSEC3, IRF2BPL, ISM1, ISYNA1, ITIH3, ITPR1, JAKMIP2, JAKMIP3, JMJD1C, JUND, KANK1, KAZN, KCNAB1, KCNIP2, KCNJ14, KCNMA1, KCNN2, KCNS3, KDELR2,
KDM4A, KDR, KIAA0825, KIAA1671, KIAA1755, KIF13B, KIF20B, KIF9, KLHDC9, KMT2A, KMT2C, KTI12, KTN1, KXD1, LAIR1, LAIR2, LBX2, LCMT1, LDLRAD4, LHFPL3, LHX4, LIG3, LIN7C, LITAF, LMLN,
LNPEP, LPP, LRP8, LRRC25, LRRC52, LRRC8B, LRRC8C, LRTM3, LSM4, LSS, LTV1, LYG1, MACC1, MAGEA10, MAGEA11, MAGEA3, MAGEA4, MAGEA6, MAGEA8, MAGEA9, MAGEA9B, MAGI3, MAL, MAN2C1, MAP6,
MAPKAP1, MATN1, MAZ, MBOAT1, MCC, MCF2L, MDM2, MEF2B, MET, MGA, MIEN1, MINDY4, MLLT3, MMP25, MMS22L, MOGAT1, MORF4L2, MPC2, MRPL48, MRPS9, MRTFA, MSC, MSH3, MTHFD2, MTMR7,
MYCBP, MYCBP2, MYCL, MYCLP1, MYL9, MYLK, MYO1E, MYOT, NAT8, NAT8B, NAV1, NAV2, NCBP1, NCBP2, NCBP2L, NCK2, NCR1, NDEL1, NEBL, NECAP1, NEK11, NEK7, NES, NFASC, NGF,
NGLY1, NIPA2, NMRK1, NODAL, NOL10, NOP14, NR2C2, NR6A1, NREP, NRG3, NRIP1, NRP1, NUDT16, NUMA1, NUP58, NUP98, NUTM2A, NUTM2B, NUTM2D, NUTM2E, NUTM2F, NUTM2G, NVL, NXF2, NXF2B,
OCLN, OIP5, OLA1, OPCML, OPHN1, ORAI2, OSTF1, PAK1IP1, PAPPA, PARD6G, PARL, PARM1, PATJ, PAX2, PCBD2, PCDH17, PCDH7, PCGF1, PCMT1, PDE4C, PDE6B, PDGFC, PDHB, PDIK1L, PDK2,
PDLIM2, PDP2, PEA15, PEBP4, PEDS1, PEDS1-UBE2V1, PEX11B, PGAM1, PGAM4, PGAP2, PGPEP1, PHB2, PHC1, PHC2, PHF1, PHYHIPL, PIEZO1, PKD2L2, PKHD1, PLAGL1, PLCE1, PLD5, PLEK, PLEKHA4, PLP1,
PLS3, PLXNA4, PLXNB3, POLA1, POLR1B, POMT1, POP4, POU5F1, POU5F1B, PPARA, PPARD, PPP1R15B, PPP1R16A, PPP1R3C, PPP1R3F, PPP1R9A, PPP2R2B, PPP2R2D, PPP2R5A, PPP2R5E, PPP3CB, PPP5C, PPP6R2, PRAP1, PRDM2,
PREX1, PRKAB2, PRKCQ, PRKX, PRKY, PRPF31, PRPF39, PRR14, PRRC2B, PRRC2C, PRRT2, PSD4, PSMD6, PTGER3, PTK7, PTN, PTP4A2, PTPRG, PTPRM, PTPRN2, PTPRR, PUDP, PUM2, PVRIG, QSOX1,
RAB11FIP2, RAB17, RAB5A, RABL3, RAD51, RAD51B, RAE1, RAI2, RALGAPA1, RALGPS2, RANBP2, RAP1GDS1, RAPGEF3, RARRES1, RARS2, RASA4, RASA4B, RBKS, RBM15B, RBM33, RCBTB2, RCL1, RDX, REV3L, RFX3,
RFX5, RFXANK, RHBDL2, RHPN1, RIPPLY2, RNF186, RNF207, RNFT1, RNLS, ROS1, RPP25, RPS7, RRAGC, RREB1, RRN3, RRN3P2, RSBN1L, RTN4IP1, RUNDC3A, SAP30L, SAPCD1, SARM1, SATB2, SBF1, SBF2,
SCAMP5, SCCPDH, SCIN, SDAD1, SDCBP2, SDK2, SEC14L1, SEC61B, SEC62, SEMA6A, SEMA6D, SERPINB9, SESN1, SETD2, SETMAR, SEZ6L, SF1, SH3BP5, SH3GLB1, SH3GLB2, SH3TC2, SHH, SHROOM1, SIDT2, SIN3A,
SIRPB1, SIRPG, SIX3, SLC16A1, SLC22A15, SLC22A3, SLC24A2, SLC25A25, SLC26A9, SLC29A2, SLC41A1, SLC4A3, SLC4A9, SLC5A10, SLC7A11, SLC7A13, SLCO4A1, SLIT3, SMARCA5, SMG7, SMIM14, SMPD1, SNAP25, SNAP47, SNCA,
SNRPB2, SOCS2, SOD1, SP100, SPATA6, SPNS3, SPTLC1, SREBF2, SRSF1, SRSF11, SRSF12, SSBP4, ST18, ST3GAL3, ST7, STAG1, STAG3, STARD4, STARD7, STAU2, STK16, STON2, STPG3, STX17, SUSD3,
SVIL, SYT15, SYT15B, SZT2, TAF15, TAGLN, TAL1, TANC1, TANGO2, TAX1BP1, TBC1D9, TECPR2, TEF, TEX261, TEX264, TFDP1, TFDP3, TGIF2, TICAM2, TIMMDC1, TLX3, TMED7, TMED7-TICAM2, TMEM131, TMEM140,
TMEM150A, TMEM161B, TMEM182, TMEM254, TMEM47, TMEM51, TMEM59, TMEM67, TMPRSS3, TNIK, TOGARAM1, TOR1AIP2, TP73, TPM4, TRAP1, TRAPPC1, TRHDE, TRIM3, TRIM34, TRIM36, TRIM39, TRIM6, TRPA1, TSC1, TSC22D2,
TSHZ2, TSSK1A, TSSK1B, TUBA4A, TWF2, TXNDC12, UBE2L3, UBE2L5, UBE2Q1, UBFD1, UBR3, UBXN2B, UGDH, UGGT1, UNC13D, UNK, UPB1, URGCP, USP12, USP19, USP3, USP54, VDR, VPS13A, VWA5B2,
WAC, WASH2P, WASH3P, WASH4P, WASH6P, WASHC1, WBP2NL, WDFY2, WDFY4, WDR11, WFIKKN2, WNK3, WWOX, XIRP2, XKR6, XPC, YJU2, YME1L1, ZBTB10, ZBTB17, ZBTB46, ZCCHC7, ZDHHC4, ZEB2, ZFHX2,
ZFP91, ZFR2, ZMYM4, ZNF282, ZNF286A, ZNF286B, ZNF287, ZNF335, ZNF503, ZNF518A, ZNF518B, ZNF608, ZNF667, ZNF710, ZNF775, ZSWIM8, ZWINT

Gene list: PMC3412851-pone.0042377.s001.xls-103T Vs 103N down-Unnamed 22
Study: PMC3412851
